Organism: Homo sapiens
Source: Enrichr library DepMap WG CRISPR Screens Sanger CellLines 2019
Set type: genes whose CRISPR knockout reduces the fitness of a cancer cell line
Resource: https://depmap.org/

Genes (129):
CRIPTO LAGE3 KPNA4 NSMCE2 XRCC2 HNRNPA2B1 DSTN KRTAP4-12 ZNF285 GTF3C4 BAP1 INTS12 FTSJ3 DIAPH3 H2AC12 ABRAXAS1 MED15 DEFB103B FXN GTF2IRD2B SCGB1C1 TTC4 TIMM22 ZNF98 FAM177A1
C19orf53 GPX4 NSMCE3 ELOF1 VCF2 PDCD5 NXT1 TIMM23 POTEG ACTR3C DNAJC19 EIF4G2 RNF4 H2AZ1 AIRIM NDOR1 WDR46 MMS19 AKTIP POTEF POU5F1 ZNF143 CDK4 TIPRL SLC25A38
H2BC18 PFN1 PPIL1 FAR2 NOLC1 ZRANB2 KRTAP4-8 POLE3 RASA4B BTBD7 GABARAP HOXD13 NELFA BTF3 IFNA21 SASS6 PSMG2 SRSF6 MAD2L1BP GAPDH RTCB HSCB COG3 UROD UBE4B
LSM12 NOP2 XRN1 FECH UBE2N IGLON5 KANSL1 USP36 USP18 BLTP2 GYPE KDM2A CTAGE9 USP7 EEF2KMT FLI1 ISY1-RAB43 NELFE METAP1 HSPD1 TRIM11 MOB4 ADAR CCDC86 PGK1
NDC1 FANCI CYB5R4 DNAJB6 GLRX3 MT1H BTF3L4 SOD2 HUWE1 DHX35 WDR83 KRTAP10-4 SLC25A28 IER3IP1 TMEM258 RTEL1 MAGOHB RNF216 PPP2R3C NAA25 USP9X FAM25A IL9R MCTS1 TRIM8
UQCRH SMS PPIE BNIP3

Gene set: ES4
